Organism: Homo sapiens
Source: miEAA, miRBase Family precursor

microRNAs (3):
- hsa-mir-450a-1
- hsa-mir-450a-2
- hsa-mir-450b

microRNA set: mir-450
